Organism: Caenorhabditis elegans
Source: Alliance of Genome Resources disease annotations
Evidence codes: IEA electronic annotation

Associated genes (1):
- let-60 (Ras protein let-60): implicated via orthology, IEA based on KRAS (Hsa), Kras (Mmu), Ras85D (Dme)

Disease: Noonan syndrome 3
A Noonan syndrome that has material basis in heterozygous mutation in the KRAS gene.
Identifier: DOID:0060581
Synonyms: NS3
Parent terms: is a autosomal dominant disease; is a Noonan syndrome
